Resogalangin
Homo sapiens, Probes & Drugs

Targets (12):
- ALOX15 (arachidonate 15-lipoxygenase): biochemical pActivity 4.7
- CASP1 (caspase 1): biochemical pActivity 4.6
- CASP7 (caspase 7): biochemical pActivity 4.8
- CYP3A4 (cytochrome P450 family 3 subfamily A member 4): biochemical pActivity 4.4
- DPP3 (dipeptidyl peptidase 3): biochemical pActivity 4.01
- FABI: biochemical pActivity 5.0
- HSD17B10 (hydroxysteroid 17-beta dehydrogenase 10): biochemical pActivity 4.4
- KDM4E (lysine demethylase 4E): biochemical pActivity 4.5
- KMT2A (lysine methyltransferase 2A): biochemical pActivity 5.5
- MAPT (microtubule associated protein tau): biochemical pActivity 4.5
- MEN1 (menin 1): biochemical pActivity 5.5
- PIM1 (Pim-1 proto-oncogene, serine/threonine kinase): biochemical pActivity 5.34
